# Regulation of CDH11 Expression and Function

Organism: Rattus norvegicus
Source: Reactome, Enrichment Map gene sets
Note: members projected from human orthologs

Genes (10):
Adam19 Adam33 Amot Angptl4 Cdh11 Ctnnb1 Ctnnd1 Jup Sp1 Zeb2

Identifier: R-RNO-9759475.1
